Organism: Homo sapiens
Source: Probes & Drugs

Targets (63):
- GP6 (glycoprotein VI platelet): biochemical pActivity 6.92
- MAP3K20 (mitogen-activated protein kinase kinase kinase 20): biochemical pActivity 5.77
- ABL1 (ABL proto-oncogene 1, non-receptor tyrosine kinase): biochemical pActivity 7.07
- SLC6A2 (solute carrier family 6 member 2): biochemical pActivity 4.86
- LYN (LYN proto-oncogene, Src family tyrosine kinase): inhibitor; covalent; biochemical pActivity 7.7; cellular pActivity 6.7
- FYN (FYN proto-oncogene, Src family tyrosine kinase): inhibitor; biochemical pActivity 7.54
- ABL2 (ABL proto-oncogene 2, non-receptor tyrosine kinase): biochemical pActivity 6.04
- ADRA1A (adrenoceptor alpha 1A): cellular pActivity 4.65
- KCNH2 (potassium voltage-gated channel subfamily H member 2): covalent; biochemical pActivity 5.96; cellular pActivity 5.11
- LATS1 (large tumor suppressor kinase 1): biochemical pActivity 5.72
- CSF1R (colony stimulating factor 1 receptor): biochemical pActivity 5.26
- DRD3 (dopamine receptor D3): biochemical pActivity 4.93
- OPRM1 (opioid receptor mu 1): biochemical pActivity 4.81
- CYP2C19 (cytochrome P450 family 2 subfamily C member 19): biochemical pActivity 4.6
- BLK (BLK proto-oncogene, Src family tyrosine kinase): inhibitor; biochemical pActivity 9.65; cellular pActivity 8.46
- KDR (kinase insert domain receptor): biochemical pActivity 6.58
- NR4A3 (nuclear receptor subfamily 4 group A member 3): biochemical pActivity 7.68
- CYP2C8 (cytochrome P450 family 2 subfamily C member 8): biochemical pActivity 5.1
- SLC6A3 (solute carrier family 6 member 3): biochemical pActivity 6.33
- TBXA2R (thromboxane A2 receptor): biochemical pActivity 5.08; cellular pActivity 5.66
- PTK6 (protein tyrosine kinase 6): biochemical pActivity 8.12
- NR1I2 (nuclear receptor subfamily 1 group I member 2): biochemical pActivity 5.07
- RIPK2 (receptor interacting serine/threonine kinase 2): biochemical pActivity 7.24
- TEC (tec protein tyrosine kinase): inhibitor; biochemical pActivity 8.15; cellular pActivity 7.9
- SLC22A3 (solute carrier family 22 member 3): cellular pActivity 5.1
- CYP2C9 (cytochrome P450 family 2 subfamily C member 9): biochemical pActivity 5.04
- RIPK3 (receptor interacting serine/threonine kinase 3): biochemical pActivity 7.07
- FLT3 (fms related receptor tyrosine kinase 3): biochemical pActivity 6.64; cellular pActivity 6.92
- MAP2K7 (mitogen-activated protein kinase kinase 7): inhibitor; covalent
- ERBB2 (erb-b2 receptor tyrosine kinase 2): inhibitor; biochemical pActivity 8.19; cellular pActivity 7.44
- CHRM1 (cholinergic receptor muscarinic 1): cellular pActivity 5.18
- NUDT5 (nudix hydrolase 5): biochemical pActivity 6.08; cellular pActivity 5.91
- HCK (HCK proto-oncogene, Src family tyrosine kinase): inhibitor; biochemical pActivity 7.54
- ERBB3 (erb-b2 receptor tyrosine kinase 3): cellular pActivity 8.4
- CSK (C-terminal Src kinase): biochemical pActivity 8.64
- ITK (IL2 inducible T cell kinase): inhibitor; biochemical pActivity 8.31; cellular pActivity 7.12
- ERBB4 (erb-b2 receptor tyrosine kinase 4): inhibitor; biochemical pActivity 8.47
- SRC (SRC proto-oncogene, non-receptor tyrosine kinase): inhibitor; biochemical pActivity 7.72
- PRXL2A (peroxiredoxin like 2A): cellular pActivity 6.05
- LCK (LCK proto-oncogene, Src family tyrosine kinase): inhibitor; biochemical pActivity 8.2
- BCR (BCR activator of RhoGEF and GTPase): biochemical pActivity 5.84
- ADORA2A (adenosine A2a receptor): biochemical pActivity 5.16
- JAK1 (Janus kinase 1): cellular pActivity 5.05
- FGFR2 (fibroblast growth factor receptor 2): biochemical pActivity 6.55
- NUDT14 (nudix hydrolase 14): biochemical pActivity 6.0
- EGFR (epidermal growth factor receptor): inhibitor; covalent; biochemical pActivity 8.28; cellular pActivity 7.08
- MAP2K5 (mitogen-activated protein kinase kinase 5): biochemical pActivity 6.61
- CYP3A4 (cytochrome P450 family 3 subfamily A member 4): biochemical pActivity 4.68
- JAK3 (Janus kinase 3): inhibitor; covalent; biochemical pActivity 7.49; cellular pActivity 7.32
- FGR (FGR proto-oncogene, Src family tyrosine kinase): biochemical pActivity 8.64
- CYP2B6 (cytochrome P450 family 2 subfamily B member 6): biochemical pActivity 4.96
- CHRM2 (cholinergic receptor muscarinic 2): biochemical pActivity 4.7; cellular pActivity 5.02
- BTK (Bruton tyrosine kinase): inhibitor; covalent; biochemical pActivity 9.06; cellular pActivity 8.33; drug target
- FER (FER tyrosine kinase): biochemical pActivity 5.09
- LIMK1 (LIM domain kinase 1): biochemical pActivity 4.68
- RET (ret proto-oncogene): biochemical pActivity 7.44
- YES1 (YES proto-oncogene 1, Src family tyrosine kinase): inhibitor; biochemical pActivity 8.39
- PGR (progesterone receptor): biochemical pActivity 4.76
- ADORA3 (adenosine A3 receptor): biochemical pActivity 5.08
- BMX (BMX non-receptor tyrosine kinase): inhibitor; covalent; biochemical pActivity 9.1; cellular pActivity 8.1
- TXK (TXK tyrosine kinase): inhibitor; biochemical pActivity 8.7
- JAK2 (Janus kinase 2): cellular pActivity 5.51
- FRK (fyn related Src family tyrosine kinase): biochemical pActivity 7.1

Compound: IBRUTINIB
